# Adult Refsum Disease, 1

Organism: Homo sapiens
Source: Rat Genome Database disease ontology annotations
Evidence codes: IAGP association of genotype and phenotype

Genes annotated directly (1):
- PHYH (phytanoyl-CoA 2-hydroxylase): IAGP from ClinVar; IAGP from ClinVar PMID:10767344

Identifier: DOID:9003094
Parent terms: is a Refsum disease
